Organism: Homo sapiens
Source: Rat Genome Database disease ontology annotations
Evidence codes: IAGP association of genotype and phenotype

Genes annotated directly (1):
- PTPRC (protein tyrosine phosphatase receptor type C): IAGP from ClinVar; IAGP from OMIM; IAGP from ClinVar PMID:25741868

Disease: severe combined immunodeficiency 105
A severe combined immunodeficiency that is characterized by onset of recurrent infections in early infancy and that has material basis in homozygous or compound heterozygous mutation in the PTPRC gene on chromosome 1q31.
Identifier: DOID:0061074
Synonyms: IMD105; IMMUNODEFICIENCY 105
Parent terms: is a autosomal recessive disease; is a severe combined immunodeficiency
